Pathway: Oxymorphone Action Pathway
Species: Mus musculus
Database: PathWhiz, Enrichment Map gene sets
Identifier: PW000418
Note: members projected from human orthologs

Genes (25):
Cacna1a Chrna4 Cacnb1 Chrnb2 Atp1a2 Scn10a Slc6a4 Atp1b1 Htr1a Atp1b2 Oprm1 Scn1b Atp1b3 Cacna2d2 Slc6a3 Grin1 Atp1a1 Pomc Drd1 Kcnd2 Adra1a Slc6a2 Grin2a Pcsk2 Atp1a3
